Organism: Homo sapiens
Source: Gene Ontology annotations
Aspect: molecular function
Evidence codes: IEA electronic annotation

Genes annotated directly (1):
- KCNK3: enables, IEA

GO term: open rectifier potassium channel activity
Enables the transmembrane transfer of a potassium ion by an open rectifier voltage-gated channel. An open rectifier current-voltage relationship is one in which the direction of rectification depends on the external potassium ion concentration.
Identifier: GO:0005252
Parent terms: is a voltage-gated potassium channel activity
